# Congenital encephalopathy

Organism: Homo sapiens
Source: Human Phenotype Ontology gene annotations

Genes with this phenotype in their diseases (1):
- FEM1B (fem-1 homolog B): neurodevelopmental disorder with behavioral, ear, and skeletal abnormalities (OMIM:621263, 1/1)

Identifier: HP:0007239
Parent terms: is a Encephalopathy
